Organism: Homo sapiens
Source: MSigDB 2026.2.Hs, Human Phenotype Ontology

Members (25):
IKBKB, PGM3, EXTL3, IL2RG, CARD9, CD8A, NSMCE3, AK2, PIK3CG, WAS, CASP10, ITPR3, NHEJ1, FASLG, FAS, COPG1, TOP2B, DCLRE1C, ZAP70, IL7R, RAG1, RAG2, WIPF1, CD3G, BLM

Gene list: HP_ABNORMAL_TOTAL_CD8_T_CELL_NUMBER
Abnormal total CD8+ T cell number. Abnormal increase or decrease of the absolute number of cytotoxic CD3+CD8+ T cells (measured the absolute count per volume or as percentage of total CD3+ T cells in the blood), compared to a reference range for a given sex and age-group. These are usually measured within the TCR alpha/beta positive population. []
Exact source: HP:0031393
